# cholesterol binding

Organism: Drosophila melanogaster
Source: Gene Ontology annotations
Aspect: molecular function
Evidence codes: IBA biological aspect of ancestor; IDA direct assay; ISS sequence or structural similarity

Binding to cholesterol (cholest-5-en-3-beta-ol); the principal sterol of vertebrates and the precursor of many steroids, including bile acids and steroid hormones.

Genes annotated directly (5):
- mGluR (metabotropic Glutamate Receptor): enables, IDA PMID:12923296
- Npc1a (Niemann-Pick type C-1a): enables, IBA
- Npc1b (Niemann-Pick type C-1b): enables, IBA
- Npc2a (Niemann-Pick type C-2a): enables, ISS
- Orp8 (Oxysterol-binding protein-related protein 8): enables, IBA

Identifier: GO:0015485
Parent terms: is a sterol binding; is a alcohol binding
